Organism: Homo sapiens
Source: Harmonizome dataset GO Biological Process Annotations 2015
Set type: biological process

Genes (305):
WDTC1, LCK, GAS2L1, GCGR, AQP1, FGR, ZNF703, ELK1, PLOD3, BCAS3, ENPP1, XBP1, UCP3, CPEB2, GNG5, AIF1, PTGFR, MGARP, MED1, SSTR4, PPARGC1A, CCL2, INSR, CAV1, PARP1,
MYOG, STAT3, TNC, PLA2G1B, PDPK1, HDAC5, EGFR, AKT2, RELA, ADCY8, UMODL1, ADCY5, LMO2, CTSL, CRHR2, PTGER2, IGFBP2, HCRTR1, C2CD5, NCOA3, NSMF, AACS, ATP1A1, UGT1A5, INHBA,
PKLR, SLIT2, GPLD1, ADRA2A, ADCY7, KAT5, GNB2, APOBEC1, PRKAR1B, ISL1, PIK3R1, NCF2, TNFRSF1A, ARG1, PRKACA, NKX3-1, PDE3B, RAB8A, MSTN, AKR1C4, MAX, GLP1R, GATA6, UGT1A10, MSX2,
ACVR1, PIK3R2, CCKAR, WNT10B, GHR, SLC34A1, GNG4, GATA1, JUNB, FGB, GNG13, MEF2C, SOST, NPC1, SLC5A5, GNRHR, UGT3A2, UGT8, STAT1, AGTR2, CCDC62, UGT1A9, NCOA2, AKR1C2, SOCS2,
SLIT3, EDN1, WBP2, VAMP2, SLC25A33, GNB1, RARA, APRT, GNG11, RAB8B, ADCY6, CRHR1, CPS1, NKX6-1, SSTR3, GNG12, KIT, FLT3, MDM2, AKT1, MTUS1, BLK, APEX1, RHOQ, JUN,
CTSB, KLF9, IL10, DUSP1, FOSL2, KAT2B, STAR, UGT1A8, GNG2, ROBO2, GCG, PPARG, RAB10, NFKB1, IGFBP7, IRS2, CSK, TRIM63, UGT2B11, UGT2B10, PCSK9, ASS1, ADCY4, CYP11B2, ATP1A3,
WT1, MAS1, PRKCI, SMYD3, NPFFR1, EGR1, ITGA2, QRFPR, ESR1, UGT2B15, PLAT, OXTR, OCSTAMP, SELENOS, MYO5A, PTGDR, HEY1, CYP17A1, HCRTR2, FOSB, SSTR5, UBE2L3, ACSL6, HCK, APOB,
PRKDC, SERPINF1, UGT2B7, CPEB1, WNT1, PRKAR2B, SSTR2, URI1, GPER1, CTSS, AKR1C3, CRHBP, TFAP4, STAT5B, ADCYAP1, CTNNB1, ATP1A2, PAX8, CTSH, NOTCH1, CYP11B1, ADCY1, PID1, PRKACG, SORBS1,
PAX6, UGT1A4, STC1, AVPR1B, RAMP3, EGR2, PRKACB, GNB4, PAK1, GHRHR, GCK, GNG7, CRH, SERPINB9, GLP2R, CAPN10, FOXO1, TRIM24, GNG8, FYN, PGF, GSK3A, NPFFR2, NCOA1, IL6,
RAMP2, SSTR1, SLC2A4, SFRP1, GPR173, PRKAR1A, AKR1C1, ADIPOQ, FFAR4, UGT1A7, RAB31, UGT1A1, UGT2A3, TNFSF4, TGFB1, IRS1, YWHAG, FER, CASP9, GNG10, ADCY3, GFPT1, JUND, ANXA1, AQP4,
LYN, GOT1, SRC, SLC9A1, FOS, H2AZ1, USF1, LPIN1, FECH, DENND4C, UGT2B4, RUVBL2, ACOD1, TBC1D4, INPP5K, HDAC9, RAB13, GNG3, MYOD1, HMGCS1, CYP11A1, EGR4, UGT2B17, REST, UGT1A3,
FBXO32, POR, EGR3, PELP1, ASNS, GHSR, LHCGR, ADCY2, AVPR1A, PPAT, INHBB, AVPR2, SIK2, RAB12, UBE2B, CACNA1H, GNB3, GPR22, UCN2, UGT2B28, PRKAR2A, CFTR, ADCY9, YES1, UGT3A1,
UCP2, TRIB3, UGT1A6, NR3C1, GATA4

Gene list: cellular response to hormone stimulus
Any process that results in a change in state or activity of a cell (in terms of movement, secretion, enzyme production, gene expression, etc.) as a result of a hormone stimulus. (Gene Ontology, GO_0032870)
Link: http://amigo.geneontology.org/amigo/term/GO:0032870
